PMC2771360__F4
Homo sapiens, Harmonizome dataset PFOCR Pathway Figure Associations 2023

Microglia Are Mediators of Borrelia burgdorferi-Induced Apoptosis in SH-SY5Y Neuronal Cells (Pathway Figure Optical Character Recognition, )

Study: PMC2771360
Link: https://pfocr.wikipathways.org/figures/PMC2771360__F4.html
Set type: pathway

Genes (16):
- PCNA (proliferating cell nuclear antigen)
- PIGS (phosphatidylinositol glycan anchor biosynthesis class S)
- HIPK2 (homeodomain interacting protein kinase 2)
- JMY (junction mediating and regulatory protein, p53 cofactor)
- TIGAR (TP53 induced glycolysis regulatory phosphatase)
- E2F1 (E2F transcription factor 1)
- MDM2 (MDM2 proto-oncogene)
- GSK3B (glycogen synthase kinase 3 beta)
- CDK4 (cyclin dependent kinase 4)
- SCO2 (synthesis of cytochrome C oxidase 2)
- ATR (ATR checkpoint kinase)
- BAX (BCL2 associated X, apoptosis regulator)
- PTEN (phosphatase and tensin homolog)
- WT1 (WT1 transcription factor)
- GML (glycosylphosphatidylinositol anchored molecule like)
- ATM (ATM serine/threonine kinase)
